GO term: cellular response to macrophage colony-stimulating factor stimulus
Species: Mus musculus
Database: Gene Ontology annotations
Description: Any process that results in a change in state or activity of a cell (in terms of movement, secretion, enzyme production, gene expression, etc.) as a result of a macrophage colony-stimulating factor stimulus.
Identifier: GO:0036006
Synonyms: cellular response to M-CSF stimulus; cellular response to macrophage colony-stimulating factor
Parent terms: is a response to macrophage colony-stimulating factor; is a cellular response to cytokine stimulus
Child terms with annotated genes: macrophage colony-stimulating factor signaling pathway (3)
Aspect: biological process
Evidence codes: IDA direct assay; IEA electronic annotation; IMP mutant phenotype; ISO sequence orthology; ISS sequence or structural similarity

Genes annotated directly (6):
- Ccl2 (C-C motif chemokine ligand 2): involved in, IEA
- Csf1r (colony stimulating factor 1 receptor): involved in, IMP PMID:8007983; IEA; ISO
- Dcstamp (dendrocyte expressed seven transmembrane protein): involved in, IDA PMID:16061724
- Fer (FER tyrosine kinase): involved in, IEA; ISO
- Pde1b (phosphodiesterase 1B, Ca2+-calmodulin dependent): involved in, ISO
- Pde2a (phosphodiesterase 2A, cGMP-stimulated): involved in, ISS; ISO

Further genes annotated to more specific terms (2):
Csf1, Dok1
